response to interleukin-15
Homo sapiens, Gene Ontology annotations

Any process that results in a change in state or activity of a cell or an organism (in terms of movement, secretion, enzyme production, gene expression, etc.) as a result of an interleukin-15 stimulus.

Identifier: GO:0070672
Synonyms: response to IL-15
Parent terms: is a response to cytokine
Child terms with annotated genes: cellular response to interleukin-15 (10)
Aspect: biological process
Evidence codes: TAS traceable author statement

Genes annotated directly (1):
- JAK3 (Janus kinase 3): involved in, TAS PMID:7594533

Further genes annotated to more specific terms (9):
- CD4 (CD4 molecule)
- IL15 (interleukin 15)
- IL15RA (interleukin 15 receptor subunit alpha)
- IL2RB (interleukin 2 receptor subunit beta)
- IL2RG (interleukin 2 receptor subunit gamma)
- JAK1 (Janus kinase 1)
- PLCB1 (phospholipase C beta 1)
- STAT3 (signal transducer and activator of transcription 3)
- STAT5A (signal transducer and activator of transcription 5A)
